Organism: Homo sapiens
Source: ChEA3 tissue library, liver
Content: genes co-expressed with the factor in samples of this tissue

Co-expressed genes (300):
ALDOA, ABHD17C, WDR45B, CD320, PRICKLE3, TNFSF9, RAET1K, AL513122.1, QPCTL, PSME3, RPL5P35, RPS18P6, RP11-353H3.1, RPL7AP14, CCDC169-SOHLH2, THOC3, CSTF2, RP11-505K9.3, NACA2, RP11-288G3.3, GAPDHP25, CDRT15P5, ZNF622, RPSAP66, RP1-138B7.6,
RP11-5A11.2, SCAND3P1, GAPDH, CTD-2272D18.2, MEMO1P1, RPL31P54, OR10V3P, RP11-144L1.8, MCFD2P1, PSMC4, FBXL2, TRIM16, AC018867.1, PES1, RFT1, FARSA, USP9YP21, SYNPR, XRCC1, PGAM1, FBXL18, TXNP6, ANXA2P2, CLEC19A, C8orf33,
COPE, FAHD2P1, GDPD2, THAP12P2, RPL18A, RPL3P1, SLC25A6, RP1-27O5.3, GORASP2, WDR4, DEAF1, NOA1, ERCC2, MTND2P13, SMAGP, PUSL1, TRIM6-TRIM34, SNRPCP4, FHL2, PRELID2, STOML2, NIPSNAP2, PRMT1, DCTN1, RP11-69L16.5,
EIPR1, CA9, SPATS2, GNB1L, DLL3, GTF2IRD1, PAICSP6, SAE1, DPF2, CASP1P2, PLIN3, IMPDH1, RP11-116B19.2, RPL21P129, RNF25, ACBD6, SLC52A2, SLC25A12, NRBP1, PAFAH1B3, GOSR2, ARMC9, SMARCA4, SEC13, PSPH,
APOBEC1, ZNF574, DDX41, RP11-345K20.2, EFNA4, SLCO6A1, PGK1, MTCYBP32, GET3, CHAF1B, G6PC3, CSTPP1, RUVBL2, TRIM65, CLIC1, ATRIP, EHMT2, AACS, RFXANK, ZNF296, AC003682.17, MIF, PYCR1, KCTD5, GDF15,
P3H4, DCTN2, SPRR2F, ADA, PTPRR, BSG, RUNDC1, EXOSC5, C19orf47, RAE1, PIERCE1, SEC23B, TLCD3A, MBOAT7, TRABD2A, UBC, ADPRS, MYL6B, EIF4A3, ABCB9, RBM34, TMEM184B, NOC4L, CCNJL, HROB,
ANKRD54, DALRD3, POLR3D, PDRG1, SMARCB1, TBL3, TSEN34, CROCCP4, CCDC22, PGLS, ENTREP3, DHX37, CFAP263, BBS7, RP11-688H10.1, ZNF526, RPTOR, PIGS, AC131263.1, CREG2, CCDC124, CEP89, CEP131, ISG20L2, PPIAP11,
CCT3, OR4F13P, TCFL5, RP11-690I21.1, PIGT, PRDX5, ULBP2, NUP62, SLC22A14, NELFE, STPG1, NME6, ARHGAP19-SLIT1, NCLN, PEDS1-UBE2V1, RUVBL1, PIGU, USP39, RNASEH2A, SCAMP3, UQCRC1, VDAC2, MEAK7, LMNA, GNL3L,
HDDC2, IGKV1OR9-2, ZNF74, UBE2J2, CCDC112, ZNF454, ABCF2, ERO1A, ENAH, MIA, RPL8, TPGS2, GRWD1, TPI1, VPS72, SNX15, XXYLT1, NCDN, NEK6, RARS1, GMEB2, SLC25A3, PPP2R1A, GTF2F1, RAI1,
ENO1, NUP93, DUSP12, RP11-576C12.1, ZNF736P9Y, ZNF408, CEP72, MANBAL, CSTB, TMED3, TONSL, TRAIP, PLOD3, SERPINB13, SPA17, DDX54, CCDC85B, POU1F1, ESS2, RRP36, RSPH1, PSRC1, HDAC11, RTCA, TMEM101,
FOXO3B, HSPBP1, SPATC1L, TRNAU1AP, KIF7, CTU1, TARBP2, PSPHP1, IMP4, ZNF669, ERAL1, RPAP1, NABP2, NF2, SIX1, TTLL12, LRRC23, ARPC1A, TEDC2, CNTNAP1, CANT1, YDJC, UBE2M, MAPKAPK5, CCDC97,
PFKM, MAP4, KPNA2, MAN1B1, CTB-75G16.1, ZNF98, CEP250, UBE2Z, HAUS8, PLK1, WDR54, NAIF1, MTHFD1L, NDRG3, SNX8, MED10, PRPF6, AC037459.4, MRPL17, ABL1, SAP130, ZNF143, SEPTIN9, CIZ1, RTF2

Transcription factor: ZFP64 (ZFP64 zinc finger protein)
